# HLA-DMA

Organism: Homo sapiens
Source: miEAA, miRTarBase mature

microRNAs (1):
- hsa-miR-335-5p
